Heteropoda pingtungensis: curated Gene Ontology annotations
Source: UniProt-GOA
Evidence codes: EXP inferred from experiment

extracellular region (cellular component, GO:0005576)
- P0DV96 (Mu-Sparatoxin-Hp2): located in, EXP PMID:35202167
- P0DV95 (Mu-Sparatoxin-Hp1): located in, EXP PMID:35202167
